positive regulation of multicellular organismal process (GO:0051240)
Caenorhabditis elegans, WormEnrichr library Coexpression Predicted GO Biological Process 2018

Set type: genes predicted for the term from their co-expression with genes already linked to it

Genes (200):
aat-5, abts-3, ace-2, acy-1, acy-3, aex-3, ajm-1, amt-3, apa-2, atgp-1, B0198.3, blmp-1, bug-1, C24A8.6, cab-1, camt-1, cca-1, ccb-1, cccp-1, cdka-1, ceh-18, cfi-1, cha-1, che-12, che-3,
ckr-2, clip-1, cpna-5, cst-2, daf-3, daf-4, daf-5, deb-1, dep-1, dgk-1, dlk-1, dop-2, dop-5, dre-1, dyc-1, dyn-1, dys-1, eat-6, egl-10, egl-15, egl-19, egl-2, egl-30, egl-44, egl-8,
eps-8, exc-5, exc-7, F10E7.9, F21D12.3, F43B10.1, feh-1, frm-3, gap-1, gar-2, gbb-1, gbb-2, gid-2, gpa-7, gpb-1, gpcp-1, grk-2, hda-4, hif-1, hlb-1, hlh-30, ida-1, ist-1, jac-1, jmjd-3.1,
jnk-1, jph-1, kcc-2, kin-1, kin-2, kin-29, kin-36, klc-2, kpc-1, lad-2, ldb-1, let-756, let-805, lgc-39, lin-14, lin-17, lin-2, lin-59, lrch-1, lrk-1, madd-2, madd-4, magi-1, mapk-15, marc-5,
mca-3, mec-1, mef-2, mgl-2, mgl-3, mlk-1, mrp-1, myrf-2, nca-2, ncr-1, ncx-4, nep-2, nhr-3, nkb-1, nlg-1, olrn-1, par-1, pat-2, pde-1, pde-3, pde-4, pde-6, pdfr-1, pkc-1, plc-1,
plx-1, plx-2, pry-1, ptl-1, ptp-3, qui-1, rab-3, rbc-1, rbf-1, rig-6, rimb-1, rpm-1, rrc-1, sad-1, saeg-1, sem-4, shn-1, slo-1, slo-2, sma-9, soc-2, spc-1, sup-37, syd-1, syg-1,
syg-2, tag-180, tax-6, tbc-16, ten-1, tln-1, tmc-1, tom-1, tpa-1, trk-1, trp-2, tub-2, ubc-17, uig-1, unc-10, unc-103, unc-104, unc-13, unc-14, unc-16, unc-18, unc-2, unc-31, unc-33, unc-36,
unc-41, unc-43, unc-44, unc-49, unc-51, unc-53, unc-58, unc-64, unc-68, unc-7, unc-70, unc-73, unc-77, unc-79, unc-80, unc-82, unc-83, unc-9, vab-10, vab-19, zag-1, ZC190.4, zfh-2, zfp-1, zoo-1
